Set: r2 part of median raphe nucleus
Species: Mus musculus
Database: Enrichr library Allen Brain Atlas
Set type: genes expressed above or below the brain average in a brain structure
Resource: http://www.brain-map.org/

Up-regulated or higher (301):
Dnajc15 Slc39a14 Bpifb1 Lin9 Zscan10 Snrpd2 NAT6 Aldh1a3 Paqr4 Slc22a3 Mrps22 Nrbp1 Esyt1 Gmps Mns1 Azgp1 ZNF454 Slc17a8 Trappc5 Tonsl Sms Ywhaz Slc25a5 Tmlhe Runx1
Amigo3 Cog5 Zdhhc21 Scarb1 Bckdhb Trappc4 Crat Slc12a3 Odf4 Chrna5 Mrgprf Evx2 Gls Dtd1 Slc5a1 Fez2 Snap91 Myo3b Tm9sf4 Copa Med21 Alms1 Ermp1 Antkmt Prss56
Aurka Ier3ip1 Rnf152 Spag1 Slbp Oasl2 Rab30 Hoxa4 Ccnj A1bg Vsnl1 Lmf1 Etfb B3gat3 Use1 Myom3 Cish Col12a1 Tph2 Usp48 Scnn1g Coq7 Ptger2 Fggy Tufm
Kif5b Dip2c Vps37a OR13C8 Slco3a1 Cabp4 Ca3 Lrsam1 Zswim7 Zfp513 Tmem127 Pdgfrl Agpat3 Akap8 Nsrp1 Sptlc3 Polk Spata7 Itsn1 Mrpl35 C2ORF72 Ndor1 Rusc2 Tmed4 ZNF398
Cpxm1 Ppp1r16a Ankrd35 Itgb5 Ddx47 Clec4d Gpr37 Ywhaq Nsfl1c Msto1 Sav1 Sdf2 Krtcap2 Deptor Fam78b Ints12 Gjb3 Pex14 Glb1l Gpr137 Aldh3b1 Pam16 Lrrc49 Trim56 Syt9
Agap1 Id3 Dpysl4 Adamts2 Slc10a4 Tatdn3 Elf2 Rad51ap1 Slc27a4 Eef1d Iqcj Zfp112 Ccnh Uso1 Pgm3 Mpdu1 Irx1 Adamts12 Nsun4 Csgalnact2 Cdr2l Blmh Agmat Cd180 Dand5
Brca2 Ca13 Galntl5 Zcchc17 Rorc Pcbp3 Sema3e Pdlim2 Pdcd6 C12ORF73 Osbpl5 B3gnt8 Pik3r4 Fam124b Sec24a Capns1 Pcdhac1 Pfkfb2 Cxcl12 Nr1h4 Zfp521 Aldoc Acad11 Chrac1 Mindy1
Oxsr1 Slc25a17 Msgn1 Psmd5 Zfp628 L1cam Asb1 Tbc1d8b Xbp1 Thg1l Plb1 Yars1 Rmi1 Slc36a4 Sclt1 Ufc1 Pnma5 Insl6 Cdh23 Zscan29 Mospd3 Dcp1b Trim36 Sack1h Plxnb3
Snx6 Myom1 Tfe3 Neu2 C6ORF203 Usp39 Akr7a5 Smad5 Ppm1n Prkn Crebzf Tubgcp6 Rpl37 Acrbp Fig4 Il1rapl2 Lynx1 Dcdc2a Plek2 Tssk4 Fam163a Vps18 ZNF384 Hdac6 Pcmtd1
Cep120 Dnajc5g Chaf1a Trmt112 Tmem147 Fam8a1 Sfrp2 Ddt Traf5 Glrb Dcc Ntf5 Cd99l2 Fcf1 Anln Capza1 Tmem192 Mrap2 Sipa1l2 Emd Ap2m1 Hlx Bcas3 Pknox1 Ccne1
Rbbp5 St3gal3 Gtf3c2 Cdyl2 Fstl1 Ampd3 Mapk13 Fgfr1 Ccndbp1 Fgd5 Elmo1 Spsb1 Ankrd24 Rnf222 F2rl2 Tubgcp3 Ambn Cd83 Nrip2 Rara Mcrip1 Gldn Corin Apobr Ppm1a
Pgghg Ggct Cd72 Spp1 Pnpo Apba1 Cys1 Prmt3 C15ORF57 Tfpi Optn Carmil2 Esrrg Slc6a4 Prkd3 Bbs5 Ppcdc Nek9 Bcat1 Hsd17b7 Sowahb Trim59 Epcam Clca2 Ppp1r3d
Srbd1

Down-regulated or lower (300):
Ccdc148, Duox1, Zbtb37, Sil1, Smad2, Ano7, Rasl10a, Skap1, Tm9sf1, CALML5, Klhl6, Nlrp3, Steap3, Rbm44, Shbg, Gda, Atxn7, Vwa3b, G2e3, Nkd1, Pibf1, Hoxb9, Tmem239, Pjvk, Slc22a16,
C1ORF177, Atf7ip2, Atp4b, Pnma3, Pkib, Or5ar1, Nat14, Dcbld1, Rpa3, Actl7a, Mcoln2, Plpp5, Nmi, Pola1, Gpn1, Gsto2, Frat2, Orc1, Dytn, Il17re, Map3k15, Pcdhga5, Apoa1, Ttc36, Shroom4,
Il23a, Gdf2, Lyg2, Pcgf5, Prrg1, Mfap4, Grap, Taf4b, Zcwpw1, Bicdl2, Cav3, Mtfr1, Krt7, Tbx19, Clcnkb, Zfp711, Tmem212, Guf1, Foxo1, Pm20d2, Acr, Rbpms, Sult1b1, Slc16a7, Kctd13,
Kcnk5, C11ORF49, Calb1, Ccdc63, Ang, Prdm6, Six6, Dhrs7b, ZNF777, Mmp10, Grxcr1, Ccdc73, Slc2a9, Tnfrsf18, Gkn2, Wfdc9, B3gat2, Pth, Epsti1, ZNF616, C2ORF49, Sh3tc2, Tex101, Itpripl1, Pcdha12,
Wscd2, Slc45a2, Acss1, Atp7a, Capg, Tomm40, Zmynd10, Unc13d, Slc24a5, Tas2r131, Ccdc68, Wdr64, Ikzf4, Hnrnpa2b1, ZNF705A, Gnrh1, Mier2, Nemp2, Or1d2, Msn, Ttc16, Stoml3, Hpd, Bhmt, Ppie,
Qrfp, Il12a, Sult6b1, Mmp20, Wnk4, Cep57, Ckmt2, Rln3, Slc39a2, Dsg3, Mthfs, Trim45, Enam, Bsnd, Ednrb, Adam21, Lta, C1ORF234, Chrng, Lyl1, Ska1, Spz1, Ttc24, Stag3, Foxr2,
Septin8, Krtdap, Hydin, Rarres1, Hoxd3, C1ORF112, Scgb1a1, Cnksr1, Chodl, Ncf2, Rab17, Sycp2, Cox7a1, Tmem116, Icam5, Krcc1, Mgst1, Zpbp, Arl5b, Asgr2, ZNF502, Zbtb33, Dnaaf19, Glce, Surf6,
Odad2, Serpina6, Gpat2, Dscc1, Tram1, Rnase11, Dpp7, Faim, Cd36, Arhgap6, Klhdc7a, Ddx46, DAZ2, Rccd1, Itgae, Pla2r1, FAM90A1, Gpbp1, Prelid2, Serpinb9, Hey2, C6ORF201, Scube2, Chmp6, Rfx4,
Mmp13, Shc1, TAS2R10, Ticam1, Mtnr1b, Cebpe, Mybpc1, Tnfrsf1a, Cd84, Tbx6, Oca2, Lipf, Trappc6a, Commd1, Zfp638, Ormdl2, Dgki, Vrk1, Rtkn2, Ccl1, Lcp2, Kcnk4, Insm1, Slco2b1, Spin4,
TPD52L3, Vgll1, Tctn2, TP63, Ccdc122, Serinc4, Il7, Pck2, Sycp1, Nr2f2, Mstn, Or13g1, Erp27, Lrguk, Ssx2ip, Cpa2, C1qtnf2, Mmp28, Il5, Unc13c, Npm3, Pcdhga6, Rbm22, Ptchd3, Cyp2r1,
Il17rd, Zfp335, Chrna9, C19ORF40, Taf8, Ercc8, Eya2, Troap, Ccdc60, Smo, Thbs1, Or52j3, Doc2b, Wdr27, Zdhhc18, C4ORF17, Scgb3a2, Cenpp, Dbf4, Gkn1, Polr1f, Satl1, Mad2l2, Gpr63, Cacng3,
Rgmb, Epc2, Zp2, Lrrc8b, Cldn6, Nek11, Krt39, Morn5, Or4c3, Fbxo48, Asb17, Phex, Met, TAS2R41, C1ORF111, Dpep2, Tagln2, Kcnip1, Slc25a47, Dusp28, Cspg4, Cyp27b1, Frmd6, Plec, Slc25a38
